MGI Mammalian Phenotype 2017
Organism: Mus musculus
Source: Enrichr
Each entry lists genes associated with a phenotype.

## MP:0011171 increased number of Heinz bodies
Genes: Mir144, Prdx2, Eif2ak1, Mir451a, Hbb-b1

## MP:0011174 lipodystrophy
Genes: Sh3pxd2b, Cavin3, Ap1s2, Agpat2, Pck1, Trib1, Bscl2

## MP:0000948 nonconvulsive seizures
Genes: Kcnh3, Ap3m2, Sox2, Kcnmb4, Slc17a8, Elavl3

## MP:0011179 decreased erythroblast number
Genes: Picalm, Chrnb2, Diaph3, Brd1, Cbfb, Fbxo7

## MP:0011182 decreased hematopoietic cell number
Genes: Kitl, Rpl27a, Runx1, Tnrc6a

## MP:0011183 abnormal primitive endoderm morphology
Genes: Ugdh, Dab2, Sall4, Lamc1, Fgfr1, Gata6, Hnf1b

## MP:0011187 abnormal parietal endoderm morphology
Genes: Tsg101, Ctdnep1, Col4a1, Dhx9, Dad1, Lama1, Lamb1, Mesd

## MP:0011188 increased erythrocyte protoporphyrin level
Genes: Spta1, Kitl, Kit, Slc11a2, Exoc6, Ank1, Sptb

## MP:0011189 small embryonic epiblast
Genes: Tfap2c, Foxd3, Sall4, Gata6, Atad3a, Mesd

## MP:0011190 thick embryonic epiblast
Genes: Bptf, Acvr1, Prkci, Ecsit, Rac1

## MP:0011191 increased embryonic epiblast cell apoptosis
Genes: Dido1, Wee1, Rad51, Apex1, Gata6, Fktn, Bmpr1a, Tpt1

## MP:0011192 decreased embryonic epiblast cell proliferation
Genes: Dido1, Gtf2i, Wee1, Foxd3, Smad4, Tpt1

## MP:0011197 abnormal proamniotic cavity morphology
Genes: Nr5a2, Smad2, Bmp2, Ppp1r8, Cops3, Dad1, Tln1, Trim33

## MP:0011199 abnormal amniotic cavity morphology
Genes: Nr5a2, Afdn, Suz12, Bmp4, Axin1, Ddx11, Washc1, Tln1

## MP:0011201 abnormal visceral yolk sac cavity morphology
Genes: Dab2, Myl1, Fktn

## MP:0011202 abnormal ectoplacental cavity morphology
Genes: Suz12, Wasl, Trim28, Washc1

## MP:0011203 abnormal parietal yolk sac morphology
Genes: Fosl1, Trim28, Nodal

## MP:0011207 absent ectoplacental cavity
Genes: Tfap2c, Pelo, Prmt1, Hnf1b, Tln1, Rangap1

## MP:0011208 small proamniotic cavity
Genes: Dab2, Ppp1r8, Tln1, Rangap1

## MP:0011210 abnormal temporomandibular joint morphology
Genes: Shox2, Ednra, Gli2

## MP:0011224 abnormal lymph node medullary cord morphology
Genes: Il10rb, Fzd9, Foxp3

## MP:0011229 abnormal vitamin C level
Genes: Slc23a2, Akr1b1, Slc23a1, Akr1a1, GULOP

## MP:0011230 abnormal folic acid level
Genes: Gldc, Mthfd1, Mterf1a

## MP:0011232 abnormal vitamin A level
Genes: Rbp7, Dgat1, Abca4, Lrat, Stra6, Bco1

## MP:0011233 abnormal vitamin A metabolism
Genes: Retsat, Rdh10, Aldh1a2, Plin2, Stra6, Rpe65

## MP:0011243 decreased fetal derived definitive erythrocyte cell number
Genes: Epo, Ccbe1, Jarid2, Cpeb4

## MP:0011246 abnormal fetal liver hematopoietic progenitor cell morphology
Genes: Picalm, Brd1, Scmh1

## MP:0011249 abdominal situs inversus
Genes: Dnah11, Dnaaf2, Nek8, Drc1

## MP:0011250 abdominal situs ambiguus
Genes: Dnah5, Dnah11, Odad2, Foxh1, Drc1, Ift27

## MP:0011253 situs inversus with levocardia
Genes: Dnah11, Tmem67, Foxh1, Drc1, Drc4

## MP:0011255 abnormal anterior visceral endoderm cell migration
Genes: Foxd3, THUMPD3-AS1, Nckap1, Gdf3, Rac1, Prickle1, Amot

## MP:0011256 abnormal neural fold morphology
Genes: Tmem67, Luzp1, Plpp3, Cripto, Mixl1

## MP:0011259 abnormal cephalic neural fold morphology
Genes: Pdpk1, Cnbp, Axin1, Otx2, Ovol2, Ssbp3, Rtel1, Efna5

## MP:0011261 abnormal limb mesenchyme morphology
Genes: P4ha1, Wdr19, Gas1, Tctn2, Ofd1

## MP:0011269 increased excitatory postsynaptic current amplitude
Genes: Pclo, Nlgn3, Sptbn2

## MP:0011270 decreased excitatory postsynaptic current amplitude
Genes: Dlg3, Trpc4, Thrb, Tmem108, Snap91, Pacsin1, Shank3

## MP:0011276 increased tail pigmentation
Genes: Gna11, Rpl27a, Krt2, Nf1, Cbl, Rad50, Trp53

## MP:0011278 increased ear pigmentation
Genes: Gna11, Rpl27a, Krt2, Nf1, Cbl

## MP:0011279 decreased ear pigmentation
Genes: Mc1r, Kitl, Kit, Tyr, Lyst

## MP:0011281 abnormal olfactory epithelium cilium morphology
Genes: Ttc8, Cetn2, Gfy, Bbs4

